# familial nonmedullary thyroid carcinoma

Organism: Homo sapiens
Source: GenCC gene-disease validity submissions

Genes (1):
- RIN1 (Ras and Rab interactor 1): limited (autosomal dominant, Ambry Genetics)

Identifier: MONDO:0017896
